Gene list: Non-homologous end-joining
Species: Danio rerio
Database: FishEnrichr library KEGG 2019
Set type: genes taking part in a curated pathway

Genes (14):
xrcc5, zgc:110269, lig4, xrcc6, dclre1c, poll, dntt, polm, nhej1, prkdc, rad50, xrcc4, mre11a, fen1
